impaired acrosome reaction
Rattus norvegicus, Rat Genome Database, Mammalian Phenotype annotations

reduced ability or inability to execute the cellular exocytosis of a single, anterior secretory granule following a sperm's attachment to the zona pellucida surrounding an oocyte

Identifier: MP:0004542
Parent terms: is a impaired fertilization; is a abnormal acrosome reaction

Genes whose perturbation gives this phenotype (1):
- Acr (acrosin): PMID:28859281
